# facultative heterochromatin formation

Organism: Macaca mulatta
Source: Gene Ontology annotations
Aspect: biological process
Evidence codes: IEA electronic annotation

The compaction of chromatin into a conformation that is refractory to transcription but that can be converted to euchromatin and allow transcription in specific contexts. These can be temporal (e.g., developmental states or specific cell-cycle stages), spatial (e.g., nuclear localization changes from the center to the periphery or vice versa due to exogenous factors/signals), or parental/heritable (e.g., monoallelic gene expression). In metazoa, this involves the methylation of histone H3K27, and in certain cases methylation of H3K9. On the other hand, in unicellular eukaryotes, only methylation of H3K9 is involved and H3K27 is not methylated.

Genes annotated directly: involved in, IEA (5):
- EED (embryonic ectoderm development)
- EZH2 (enhancer of zeste 2 polycomb repressive complex 2 subunit)
- H1-2 (H1.2 linker histone, cluster member)
- JARID2 (jumonji and AT-rich interaction domain containing 2)
- SUZ12 (SUZ12 polycomb repressive complex 2 subunit)

Further genes annotated to more specific terms (6):
BEND3, RRP8, SIRT1, SIRT2, SMARCA5, SUV39H1

Identifier: GO:0140718
Synonyms: facultative heterochromatin assembly; fHC assembly
Parent terms: is a heterochromatin formation
Child terms with annotated genes: rDNA heterochromatin formation (6)
